Organism: Drosophila melanogaster
Source: Alliance of Genome Resources curated wild-type expression

Genes expressed here (15):
- bsk (basket): (embryonic stage 7, RNA in situ) PMID:8946916; (embryonic stage 6, RNA in situ) PMID:8946916
- Dark (Death-associated APAF1-related killer): (embryonic stage 7, RNA in situ) PMID:10619022
- lov (jim lovell): (embryonic stage 10, immunohistochemistry) PMID:23620738; (embryonic stage 9, immunohistochemistry) PMID:23620738
- emc (extra macrochaetae): (embryonic stage 7, RNA in situ) PMID:7956831
- 14-3-3epsilon (14-3-3epsilon): (embryonic stage 7, immunohistochemistry) PMID:10330502; (embryonic stage 8, immunohistochemistry) PMID:10330502
- woc (without children): (embryonic stage 8, RNA in situ) PMID:10993670; (embryonic stage 6, RNA in situ) PMID:10993670; 1 more
- sna (snail): (embryonic stage 7, immunohistochemistry) PMID:1879366
- cher (cheerio): (embryonic stage 8, immunohistochemistry) PMID:21857973
- Ten-m (Tenascin major): (embryonic stage 8, immunohistochemistry) PMID:8070401; (embryonic stage 8, immunohistochemistry) PMID:21857973
- Nrt (Neurotactin): (embryonic stage 5, immunohistochemistry) PMID:2120047; (embryonic stage 6, immunohistochemistry) PMID:2120047; 1 more
- tsg (twisted gastrulation): (embryonic stage 7, RNA in situ) PMID:7958834
- Gcn2 (Gcn2): (embryonic stage 6, northern) PMID:9139706
- kay (kayak): (embryonic stage 7, RNA in situ) PMID:12701108; (embryonic stage 6, RNA in situ) PMID:12701108
- Ac78C (Adenylyl cyclase 78C): (embryonic stage 7, northern) PMID:10603085; (embryonic stage 8, northern) PMID:10603085
- bnl (branchless): (embryonic stage, northern) PMID:8978613

Structure: posterior transverse furrow
Furrow that extends over the dorsal part of the embryo, posterior to the anterior transverse furrow (Campos-Ortega and Hartenstein, 1985). It appears during stage 6 and deepens during stage 7 (Campos-Ortega and Hartenstein, 1985). It migrates anteriorly by cells moving in and out of the fold (Campos-Ortega and Hartenstein, 1985). It is no longer visible by stage 9 and its cells contribute to the amnioserosa (Campos-Ortega and Hartenstein, 1985).
Identifier: FBbt:00000099
Synonyms: posterior dorsal fold; posterior transversal furrow
Parent terms: is a epithelial furrow; part of gastrula embryo
